BLOC-1 complex
Homo sapiens, Harmonizome dataset GO Cellular Component Annotations 2023

A protein complex required for the biogenesis of specialized organelles of the endosomal-lysosomal system, such as melanosomes and platelet dense granules. Many of the protein subunits are conserved between mouse and human; the mouse complex contains the Pallidin, Muted, Cappuccino, Dysbindin, Snapin, BLOS1, BLOS2, AND BLOS3 proteins. (Gene Ontology, GO_0031083)

Link: http://amigo.geneontology.org/amigo/term/GO:0031083
Set type: cellular component
Association: gene-cellular component associations from curated gene annotations
Measurement: association by literature curation

Genes (9):
- BCAS4 (breast carcinoma amplified sequence 4)
- BLOC1S1 (biogenesis of lysosomal organelles complex 1 subunit 1)
- BLOC1S2 (biogenesis of lysosomal organelles complex 1 subunit 2)
- BLOC1S3 (biogenesis of lysosomal organelles complex 1 subunit 3)
- BLOC1S4 (biogenesis of lysosomal organelles complex 1 subunit 4)
- BLOC1S5 (biogenesis of lysosomal organelles complex 1 subunit 5)
- BLOC1S6 (biogenesis of lysosomal organelles complex 1 subunit 6)
- DTNBP1 (dystrobrevin binding protein 1)
- SNAPIN (SNAP associated protein)
